Organism: Homo sapiens
Source: Harmonizome dataset HuGE Navigator Gene-Phenotype Associations
Set type: phenotype
Association: gene-phenotype associations by automated GWAS curation
Measurement: genetic association by text-mining

Genes (126):
CRP, KIR3DS1, HS3ST3A1, CYP2B6, GYPB, GSTM1, NCR3, HLA-DRB1, HBA1, KIR2DS1, HLA-DQA1, CCL3L1, HLA-B, KIR2DL5B, IRF1, KIR2DL5A, C6, KIR3DL3, NOS2, CYP1B1, FCN2, TRIM5, APOBEC3B, HLA-DQB1, TNF,
IL1R1, NCF1C, HLA-A, RTN3, IL3, GBP7, PECAM1, KIR2DL2, IL17RC, CYP2A6, IL17RE, KIR2DS4, IL5, ATP2B4, IL13, GCLC, IL1RN, TGFB2, MIF, SELE, CYP2C8, LTB, TLR9, TIRAP, TNFRSF8,
IL18, FCGR2A, PROCR, CD36, KIR2DL3, HBB, GSTP1, TLR4, IL6, APOE, GNAS, CHST12, KIR2DL4, KIR2DP1, IL17RD, ADCY9, LTA, IL10RB, HLA-G, UGT1A9, KIR2DS2, MBL2, FOXP3, G6PD, IL10RA,
FOXO3, ACKR1, IL1B, CHST11, HLA-C, KIR3DL2, HS3ST3B1, KIR2DS3, HMOX1, MASP2, DERL3, IL1A, KIR2DS5, HLA-DPB1, CR1, SPTB, IL4R, FAS, TNFRSF18, NCF1, IL10, TMPRSS6, ADRB2, TLR1, TGFB1,
FCGR3A, MIF-AS1, SOD2, HP, LCT, TRB, CYP1A1, SLC4A1, CHST13, GSTT1, ADGRE1, CD40LG, ICAM1, KIR2DL1, IFNG, IL12B, KIR3DL1, TLR2, IL4, RAD50, ABCA1, GYPA, GSR, STAT6, NCF1B,
ABO

Set: Malaria, Falciparum
